Disease: human immunodeficiency virus infectious disease
Species: Rattus norvegicus
Database: Rat Genome Database disease ontology annotations
Description: A viral infectious disease that results in destruction of immune system, leading to life-threatening opportunistic infections and cancers, has material basis in Human immunodeficiency virus 1 (Lentivirus humimdef1) or Human immunodeficiency virus 2 (Lentivirus humimdef2), which are transmitted by sexual contact, transmitted by transfer of blood, semen, vaginal fluid, pre-ejaculate, or breast milk, transmitted by congenital method, and transmitted by contaminated needles. The virus infects helper T cells (CD4+ T cells) which are directly or indirectly destroyed, macrophages, and dendritic cells. The infection has symptom diarrhea, has symptom fatigue, has symptom fever, has symptom vaginal yeast infection, has symptom headache, has symptom mouth sores, has symptom muscle aches, has symptom sore throat, and has symptom swollen lymph glands.
Identifier: DOID:526
Synonyms: HIV Infection; HIV Infections; HTLV-III Infection; HTLV III Infections; HTLV-III-LAV Infection; T lymphotropic virus type III infections, human
Parent terms: is a primary immunodeficiency disease; is a Viral Sexually Transmitted Diseases; is a Lentivirus Infections
Child terms with annotated genes: acquired immunodeficiency syndrome (46); HIV Wasting Syndrome (4); HIV Seropositivity (7); HIV-Associated Lipodystrophy Syndrome (6); HIV Encephalitis (6)
Evidence codes: IDA direct assay; IEP expression pattern; ISO sequence orthology

Genes annotated directly (159):
- Il10: ISO from CTD PMID:10202824 | susceptibility, ISO from OMIM | treatment, ISO PMID:10666520
- Plaur: ISO PMID:21384094 | disease progression, ISO PMID:20229356
- Oprm1: IEP PMID:17553897
- Arhgdib: ISO from CTD PMID:15308739
- Ppib: ISO from CTD PMID:15308739
- Nefl (neurofilament light chain): treatment, ISO PMID:30005007
- Psmb4: ISO from CTD PMID:15308739
- Ifng: ISO from OMIM; ISO from CTD PMID:10202824
- Pomc: ISO PMID:20651230
- Il2: ISO from CTD PMID:12878215
- Gtf3a: ISO from CTD PMID:15308739
- Serpina1: ISO from CTD PMID:17448989 | susceptibility, ISO PMID:24122823
- Map2: ISO PMID:19966940
- Eif6: ISO from CTD PMID:15308739
- Socs1: ISO PMID:16878360
- Dnajc7: ISO from CTD PMID:15308739
- Lyn: ISO from CTD PMID:15308739
- Cd40lg: ISO PMID:21177803
- Psmd8: ISO from CTD PMID:15308739
- Abcb1b: IDA PMID:16790532; IEP PMID:24472536
- Slc11a1: ISO from CTD PMID:16597321
- Ran (RAN, member RAS oncogene family): ISO from CTD PMID:15308739
- Srf: ISO from CTD PMID:15308739
- RT1-Ba: ISO PMID:18427198
- Ccr2 (C-C motif chemokine receptor 2): ISO from CTD | susceptibility, ISO from OMIM
- Clic1: ISO from CTD PMID:15308739
- Psmc5: ISO from CTD PMID:15308739
- Bag3: ISO from CTD PMID:17187345
- Cct3: ISO from CTD PMID:15308739
- Hsp90aa1: ISO from CTD PMID:12878215
- Cd28: ISO from CTD PMID:7492435
- Ranbp1: ISO from CTD PMID:15308739
- Sfpq: ISO from CTD PMID:15308739
- Cxcl10: ISO PMID:27246604
- Rab11b: ISO from CTD PMID:15308739
- Psmd13: ISO from CTD PMID:15308739
- Psme2: ISO from CTD PMID:15308739
- C3: ISO PMID:7561187
- Kmt2e: ISO PMID:16046540
- Ogg1: ISO from CTD PMID:29709520
- RT1-Db1 (RT1 class II, locus Db1): ISO PMID:20345872 | disease progression, ISO PMID:21257739 | susceptibility, ISO PMID:28244954
- Hspa9: ISO from CTD PMID:15308739
- Il27: ISO PMID:24816922 | ameliorates, ISO PMID:28338007
- Mbl2: ISO from CTD PMID:16960176 | severity, ISO PMID:19796822
- Hspd1: ISO from CTD PMID:15308739
- Il2ra: ISO from CTD PMID:12878215
- Abce1: ISO PMID:19657357
- Gc: disease progression, ISO PMID:2883392
- Crp (C-reactive protein): disease progression, ISO PMID:22448211
- Ccl2: ISO from CTD; ISO from OMIM; ISO PMID:27246604
- Ddx1: ISO from CTD PMID:24183723
- Mdm2 (MDM2 proto-oncogene): ISO from CTD PMID:12878215
- Cdkn1a: ISO from CTD PMID:12878215
- Cyp2b3: treatment, ISO PMID:18281305; ISO PMID:21862974
- Srsf1: ISO from CTD PMID:15308739
- Nefm: ISO PMID:26033855
- Myh9: ISO PMID:22313957
- Alb: ISO from CTD PMID:16903978
- Psma4: ISO from CTD PMID:15308739
- Arhgap4: ISO from CTD PMID:15308739
- RT1-Da: ISO PMID:21427211
- Ccr5: ISO from CTD; ISO PMID:16379602 | susceptibility, ISO from OMIM
- Odc1 (ornithine decarboxylase 1): ISO from CTD PMID:12878215
- Apoa1: ISO from CTD PMID:12646808
- Cxcr1: ISO from CTD; ISO from OMIM; ISO from ClinVar PMID:18550579
- Rab32 (RAB32, member RAS oncogene family): ISO from CTD PMID:15308739
- Cd163: exacerbates, ISO PMID:23916293 | treatment, ISO PMID:24594990
- Psme1: ISO from CTD PMID:15308739
- Maz: ISO from CTD PMID:15308739
- Nutf2: ISO from CTD PMID:15308739
- Eif4a1 (eukaryotic translation initiation factor 4A1): ISO from CTD PMID:15308739
- Hp: ISO from CTD PMID:16597321
- Pdcd1: ISO PMID:30161254
- Cdc42: ISO from CTD PMID:15308739
- Pla2g2a: ISO PMID:18096355
- Il15: ISO PMID:20028198
- Il17d: severity, ISO PMID:28592538
- Kpnb1: ISO from CTD PMID:15308739
- Sf3a3: ISO from CTD PMID:15308739
- Birc3: ISO from CTD PMID:12878215
- Alyref: ISO from CTD PMID:15308739
- Cct5: ISO from CTD PMID:15308739
- Cx3cr1 (C-X3-C motif chemokine receptor 1): ISO from CTD; ISO from OMIM
- Yy1: ISO from CTD PMID:15308739
- Il21r: ISO PMID:22530560
- Bax: ISO from CTD PMID:12878215
- Ccl11: ISO from CTD; ISO from OMIM; ISO PMID:27246604
- Ccl3: ISO from CTD; ISO from OMIM
- Il21: ISO PMID:22948268
- Sting1: ISO PMID:24367701
- Arap3: ISO from CTD PMID:15308739
- Ilf2: ISO from CTD PMID:15308739
- Psme4: ISO from CTD PMID:15308739
- Sirt1 (sirtuin 1): ISO from CTD PMID:19720090
- Il18: ISO PMID:27927859 | treatment, ISO PMID:27927859
- Fcer2: ISO from CTD PMID:11500085
- Il6: ISO PMID:1768380
- Fas (Fas cell surface death receptor): ISO PMID:10200468
- Ephb2: ISO PMID:23314923
- Aicda: ISO PMID:30219203
- Nup88: ISO from CTD PMID:15308739
- Ipo7: ISO from CTD PMID:15308739
- Arhgdia: ISO from CTD PMID:15308739
- Atm: ISO PMID:31781094
- U2af1: ISO from CTD PMID:15308739
- Lepr: ISO PMID:12100031
- Ddx3x: ISO from CTD PMID:24183723
- Tlr3: ISO from CTD; ISO from ClinVar PMID:17872438 | susceptibility, ISO from OMIM
- Psmd6: ISO from CTD PMID:15308739
- Cd8a: treatment, ISO PMID:29384862
- Hdgf: ISO from CTD PMID:15308739
- Prpf8: ISO from CTD PMID:15308739
- Prf1: ISO PMID:20523897; ISO PMID:21157294
- RT1-Bb: ISO PMID:18427198; ISO PMID:20345872
- Vdr (vitamin D receptor): ISO PMID:18712587
- Cd274: ISO PMID:30161254; ISO PMID:30236481
- Psme3: ISO from CTD PMID:15308739
- Hsp90ab1: ISO from CTD PMID:15308739
- Hspb1: ISO from CTD PMID:12878215
- Psma6: ISO from CTD PMID:15308739
- Tnf: ISO PMID:1768380
- Psmc3 (proteasome 26S subunit, ATPase 3): ISO from CTD PMID:15308739
- Abcb1a (ATP binding cassette subfamily B member 1A): IEP PMID:24472536 | severity, ISO PMID:27334660 | treatment, ISO PMID:23133441
- Ccl4: susceptibility, ISO PMID:16250882
- Psmd3: ISO from CTD PMID:15308739
- Trim5: ISO from CTD PMID:15249687
- Emg1: ISO from CTD PMID:15308739
- Cd209d: ISO from ClinVar; ISO from CTD PMID:15564514 | susceptibility, ISO from OMIM
- Gadd45a: ISO from CTD PMID:12878215
- Psma5: ISO from CTD PMID:15308739
- Birc2 (baculoviral IAP repeat-containing 2): ISO from CTD PMID:12878215
- Taf9: ISO from CTD PMID:15308739
- Tnfrsf8: ISO from CTD PMID:8811349
- Cd40 (CD40 molecule): ISO PMID:20559432
- Hsph1: ISO from CTD PMID:15308739
- Lck: IDA PMID:16828835
- Cxcl12: ISO from CTD; ISO from OMIM; ISO from ClinVar PMID:25741868
- Fcgr3a: susceptibility, ISO PMID:21187939
- Eif4ebp1: ISO from CTD PMID:15308739
- Mki67: ISO PMID:21576701
- Cd68: disease progression, ISO PMID:22797933
- Sigmar1: ISO from CTD PMID:16204638
- Ccr3: ISO from CTD PMID:10202824
- Ppia: disease progression, ISO PMID:17590083
- Eif3b (eukaryotic translation initiation factor 3, subunit B): ISO from CTD PMID:15308739
- Socs3: ISO PMID:16878360
- Ccl5: ISO from CTD; ISO from OMIM
- Cops6: ISO from CTD PMID:15308739
- Ptch1: ISO from CTD PMID:12878215
- Snrpd3: ISO from CTD PMID:15308739
- Adrb2: ISO from CTD PMID:27400929
- Kir3dl1: ISO from CTD PMID:17496894 | susceptibility, ISO PMID:31863692
- Srsf9: ISO from CTD PMID:15308739
- Selp: ISO PMID:22156911
- Psmb10: ISO from CTD PMID:15308739
- Grpel1: ISO from CTD PMID:15308739
- Cr2: ISO PMID:8442917
- Trem1: ISO PMID:31260499
- Cct7: ISO from CTD PMID:15308739

Shown not to apply (1):
- Mbl2 : no association, ISO PMID:26348711

Further genes annotated to more specific terms (41):
Adipoq, Adrb3, Agtr1a, Agtr2, Aph1b, App, Arhgap44, Bace1, Bcl2, Bst2, Cd4, Cdk5, Clec4m, Egf, Epo, Ercc2, Ido1, Ifna1, Igf2, Il1a, Il1b, Insr, Irs1, Klrk1, Lmna,
Mfn1, Mmp1, Mtor, Ncr1, Ncr3, Notch4, Nphs1, Npy, Olig2, Pdgfb, RT1-CE15, RT1-CE16, Slc6a4, Tnfrsf1a, Tnfrsf1b, Zmpste24
